Organism: Homo sapiens
Source: Enrichr library Azimuth Cell Types 2021
Set type: marker genes of a cell type
Resource: https://azimuth.hubmapconsortium.org/

Genes (10):
CALD1, CSRP1, DES, PLN, DSTN, ACTA2, TPM2, MYL9, CNN1, MYH11

Gene set: Smooth Muscle CL0000192
